Kinase: CDK4 (cyclin dependent kinase 4)
Species: Homo sapiens
Database: KEA3, PIPs library
Content: binding partners predicted by PIPs

Interacting proteins (57):
PCNA, ZAP70, CDKN1B, RBL1, SMAD2, PLK4, CCNA2, MCM3, CCND1, MAPK3, CDC7, PARD6G, EWSR1, UBTF, RB1, ACVR1B, CSNK2A1, CTCF, FRS3, CDK5, CHN2, MAP2K1, TGFB1, AKAP8, SH2D1A,
CDK2, MAP3K8, BARD1, PARD6A, SMAD3, NUP98, MCM6, PKN2, SH2D2A, HDAC3, GLA, ESR1, CDK6, AR, MCM5, PKN3, MCM4, CREBBP, MYBL2, CDKN1A, PRKACA, MCM7, CDC6, CCND2, LIPF,
MAP2K2, SP1, SMAD1, BRCA1, MCM2, LCP2, TGFBR1
